# multiple symmetric lipomatosis

Organism: Saccharomyces cerevisiae S288C
Source: Alliance of Genome Resources disease annotations
Evidence codes: IEA electronic annotation

A condition characterized by the growth of unencapsulated masses of ADIPOSE TISSUE symmetrically deposited around the neck, shoulders, or other sites around the body.

Associated genes (1):
- FZO1 (mitofusin): implicated via orthology, IEA based on MFN2 (Hsa)

Identifier: DOID:14116
Synonyms: benign symmetrical lipomatosis; cephalothoracic lipodystrophies; cephalothoracic lipodystrophy; cervical symmetrical lipomatosis; familial benign cervical lipomatosis; Launois-Bensaude's lipomatosis
Parent terms: is a lipomatosis
